Gene set: mammillary part of PHyB
Species: Mus musculus
Database: Enrichr library Allen Brain Atlas
Set type: genes expressed above or below the brain average in a brain structure
Resource: http://www.brain-map.org/

Up-regulated or higher (301):
Chrdl1 Foxb1 Axl Ifitm3 Chrm5 Zbp1 Col4a5 Noxa1 Nipsnap3a Arhgap6 Enpp1 Ccl22 Angptl7 Exosc3 Hjv Bmp10 Alkbh3 Chrna5 Zfp354a Lrrc10 Cldn8 Ghrhr C6ORF211 Noxo1 Cd74
Nxph4 Wif1 Ccl19 Il6ra Fah Cd93 Cox16 Myoc Gabrp Grm2 Upk1b Mylk Txnrd2 Eml6 Ccl24 Heca Hdc Slc5a11 Vps16 Tmem97 Pitx2 Birc3 Bgn Ahctf1 Adm Cntn5
Cdca7 Meox1 Hoxd10 Col1a1 Vkorc1 Stab1 G6pc1 Galm Mrc1 Foxa1 Edem1 C11ORF86 Or52d1 Cth Katna1 Cdk20 C2ORF49 Cst5 Il13ra2 Mageb1 Slc6a12 Myocd Caps2 Prdm9 C1qtnf6
Pold2 Ftcd D2hgdh Stk4 Chad Asb15 Bet1 Pglyrp1 Serpina11 Ythdf2 Tmem95 Afm Pwp1 Ccne2 Igf2 Cartpt Irf1 Vangl2 Mypn Smpd2 Btla Nkain4 Isl2 Commd8 Hpn
Spaca7 Lysmd3 Dppa4 Prom2 Cenpq Ryr3 Tap2 Tmc6 C8ORF37 Cnga2 Phospho2 Hmgcs2 Cd320 Egf Tgfbr1 C10ORF128 Izumo1 Csn2 Retn Tmem145 Acrv1 Crebzf Rwdd4a C2ORF80 Pla2r1
Avpr1a Mkrn1 Cop1 Krt14 Abcc9 Vtn Dennd2b Hpx Mpzl2 Catsper3 Miox Lrch1 Capn9 Myh7 Eng Arg1 Fgf15 Pts Oasl2 Mpped2 Lair1 Cdc42ep5 Ctxn2 Kif18b Ccdc127
Lrrc42 Tbrg4 Ces4a Lad1 Rnase4 Wdr55 Foxs1 C2 Pnpla2 Vwa1 Kera Impa2 Igbp1 Clcc1 Fbp2 Nos3 Fam181b Parvg Plekhf2 Aldh16a1 Myom3 Mbd3l1 Hgd Cpa5 Cpsf4l
Nupr1 Cfb Slc17a2 Nhlh1 Fam76b Mst1 Dusp2 SULT1C3 Ms4a8a Il1rn Matn1 Myl9 Arpc1b Spink1 Zg16 Cdc14a Plcb3 Tmem79 Cp Batf3 Traf3ip2 Serping1 Mynn Me2 Zdhhc4
Foxl1 G3bp1 Gls Cst11 Hyal1 Ggcx Cst8 Itln1 Cideb Jph2 Rps27l Cd44 Art4 Igsf1 Nlrc4 Nup155 Fhl5 Ino80c Hes7 Cnga4 Sncaip Cdh5 C4ORF33 C1d Nkg7
Emp3 CSHL1 Peli2 Fgf23 Muc13 Nrp2 Col4a1 Mybpc2 Rpp21 Adamts2 Cd300c Cd180 B4galt4 Plek2 Etaa1 Klkb1 Gpx7 Pdia5 Itih5 Asb9 TTC30A Sardh Rgs1 Aadac Nfil3
Lrit2 Hhat Crip3 Chtf18 Ggt1 Tmem196 Calcrl Fcgrt Pdgfrb Dnase1l3 Tmprss11d S100a6 Emg1 Lgals3 Gpr22 Slc26a1 Plac1 Rtp2 Pkd1l1 Btn2a2 Tmem209 Nutf2 Slc6a3 Tgs1 Cmklr2
Rnf152 Aadat C1galt1 Sell Baiap2l2 Lamb2 Actl7b Timp1 C3ORF52 Crip1 F3 Gprc5a Fgb Slitrk6 Slc5a2 Slc25a24 PIH1D3 Chrnb1 SLCO1A2 Pilra Pate2 Ephx3 Tmprss7 Nedd9 Serpinb12

Down-regulated or lower (300):
Il13, Iho1, Prdm10, Sorbs1, Tdp2, Jmjd1c, Tyw1, Gpr137c, Pdzd2, Sec23ip, Ndufs4, Cfap184, BOD1L1, Fgfr1op2, Zfp553, Jagn1, Cuedc1, Thoc2, Zbtb25, Cops8, Tmem86b, Mlec, Naaladl1, Fstl4, Robo3,
Fbxo7, Paqr9, Smc3, Kcnh5, Eif5b, Pccb, Eif1ax, Slc10a1, Usp44, Zic3, Ier5l, Arid5b, Pnpla5, Ipo7, Nploc4, Yeats2, Acvr1b, Ybx2, Mtor, Apba2, Nudt19, Klf13, Sertad2, Hsf1, Rps6ka1,
Slc26a9, Apcs, Nup188, Rnf20, Tesc, Psmd6, Sfmbt1, Zfp212, Pan2, Rdh14, Dda1, Pigw, Plcb1, Wdr64, Gramd1b, Slc29a2, Pkp2, Trim29, Irak3, Nell1, Rnf157, Plch2, Entrep2, Parp1, C10ORF107, Ucn,
Pdcd10, Sall2, Crim1, Sst, Uxs1, Mypop, Mtpap, Stim2, Ttc33, Tatdn1, G2e3, Pgp, Ranbp17, Tmem14a, Grap, Stap1, C3ORF20, Cfap53, Phip, Rhbdd3, Mpdz, Oit3, Slc17a7, Ap4s1, Cd8a,
Prdm15, Zfp775, Amtn, Ddhd2, Plekhg4, Rims1, Il22ra1, Lypd6, Il18rap, Abo, Irs2, Mtmr3, Ccdc60, Polr1e, Msh3, Hdac4, Tmem129, Ncapd2, Cplx1, Ubxn4, Oaz3, Crb2, Calhm6, Stac, Ppp4r4,
Lin7b, Zfp385b, Clcn2, Cpne4, Nit1, Wdr82, Nt5c, Grk6, Lmtk2, Lrp8, Eda2r, Rab4b, Cct5, Ap1s2, Isg20l2, Gmppa, Sytl1, Rp2, Pcdhb6, Tfap2a, Lmnb1, Dgki, Ctcf, Ccdc87, Dixdc1,
Ppp2r5e, Gdpd1, Lysmd1, Acox3, Dpm1, Zfp668, Plpbp, Snrnp48, Ndufb6, Polg, Topors, Lgi1, Dzip1l, Id4, Barx1, Tent4a, KIAA0586, Pqbp1, Ccdc92, Ptges, Rft1, Virma, Ruvbl2, Nsun7, Mettl1,
Ppp5c, Golga1, Tnfrsf13b, Wwc2, Nsmce3, Olfm4, Slc45a4, Sgcb, Togaram1, Tmem102, Zfp112, Pds5a, Clpp, Mtdh, Kcnab1, Krt12, Atp9a, Ift20, Cep152, Mnat1, Ccdc91, Por, Fbxw7, Gpr135, Trappc3,
Safb2, Zfp367, LOC101928220, Tmbim4, Dcaf15, Pigx, Lrrc4, Prpf39, Ormdl2, Cdkn2a, Abce1, Htr1b, Rprd2, Aloxe3, Mrpl9, Igf1r, Rrp9, Zfp800, Sclt1, Ctsg, Lrrn4, Ndufb11, Pwwp2b, Jazf1, Sh2d3c,
Dnai1, Usp47, Sfxn5, Snip1, C2ORF43, Oas3, C2ORF54, Npm2, Khnyn, Tsks, Wdr7, Dsc1, Unc13d, Cul9, Insm1, Lrp12, Gadd45gip1, Kctd2, Bcl2l15, Crebbp, SIGLEC8, Gtpbp3, Bsn, Rnf25, Tbc1d30,
Scube2, Jakmip2, Adcy9, Tmem170, Ufm1, Rnf4, Rab11fip2, Tlk1, Preb, Asprv1, Tprg1, Piwil2, Lin28a, Mfap3l, Rbp2, Chst2, Phospho1, Fbxl15, Asxl1, Thsd7a, Ces5a, Gad1, Camkk1, Tab2, Spata6,
Ndufa8, Hilpda, Kpna4, Pold3, Tmem63b, Nqo1, Sgsh, Ecscr, Sowahd, Odad3, Prkcq, Nptx1, Ripor1, Pin4, C14ORF80, Klhdc1, Prss46, Zfp62, Upk3a, Nat10, Ccdc121, Gpatch1, Pde10a, Cdk8
